Organism: Homo sapiens
Source: HGNC gene groups

Members (8):
CUL1, CUL2, CUL3, CUL4A, CUL4B, CUL5, CUL7, CUL9

Gene group: Cullins (CUL)
Cullins are a family of hydrophobic proteins providing a scaffold for ubiquitin ligases (E3). All eukaryotes appear to have cullins. They combine with RING proteins to form Cullin-RING ubiquitin ligases (CRLs) that are highly diverse and play a role in myriad cellular processes.   The human genome contains eight cullin genes  CUL1, part of SCF complex  CUL2, part of ECS complex ( Elongin C - CUL2 - SOCS-box )  CUL3, part of CUL3-BTB complex  CUL4A  CUL4B  CUL5  CUL7  CUL9, also known as PARC  There is also a more distant member called ANAPC2 (or APC2), part of the Anaphase-promoting complex.  CUL1, 2, 3, 4A, 4B, 5 and 7 each form part of a multi-subunit ubiquitin complex.  Cullin-RING ubiquitin ligases (CRLs), such as Cul1 (SCF) play an essential role in targeting proteins for ubiquitin-mediated destruction; as such, they are diverse in terms of composition and function, regulating many different processes from glucose sensing and DNA replication to limb patterning and circadian rhythms. The catalytic core of CRLs consists of a RING protein and a cullin family member. For Cul1, the C-terminal cullin-homology domain binds the RING protein. The RING protein appears to function as a docking site for ubiquitin-conjugating enzymes (E2s). Other proteins contain a cullin-homology domain, such as CUL9, also known as p53 cytoplasmic anchor PARC, and the ANAPC2 subunit of the anaphase-promoting complex/cyclosome; both CUL9 and ANAPC2 have ubiquitin ligase activity. The N-terminal region of cullins is more variable, and is used to interact with specific adaptor proteins.   With the exception of ANAPC2, each member of the cullin family is modified by Nedd8 and several cullins function in Ubiquitin-dependent proteolysis, a process in which the 26S proteasome recognises and subsequently degrades a target protein tagged with K48-linked poly-ubiquitin chains. Nedd8CUL1-F-box protein) E3 Ub ligase complex in Saccharomyces cerevisiae (Baker's yeast), and Nedd8 modification has now emerged as a regulatory pathway of fundamental importance for cell cycle control and for embryogenesis in metazoans. The only identified Nedd8 substrates are cullins. Neddylation results in covalent conjugation of a Nedd8 moiety onto a conserved cullin lysine residue. References: PMID:21554755.
Identifier: HGNC group 1032
